frontometaphyseal dysplasia 1
Drosophila melanogaster, Alliance of Genome Resources disease annotations

A frontometaphyseal dysplasia characterized by generalized skeletal dysplasia, deafness, and urogenital defects that has material basis in homozygous or hemizygous mutation in FLNA on chromosome Xq28.

Identifier: DOID:0111786
Synonyms: FMD1
Parent terms: is a X-linked recessive disease; is a frontometaphyseal dysplasia
Evidence codes: IEA electronic annotation

Associated genes (1):
- cher (cheerio): implicated via orthology, IEA based on FLNA (Hsa)
